# TG100713

Organism: Homo sapiens
Source: Probes & Drugs

Targets (4):
- PIK3CA (phosphatidylinositol-4,5-bisphosphate 3-kinase catalytic subunit alpha): biochemical pActivity 6.78
- PIK3CG (phosphatidylinositol-4,5-bisphosphate 3-kinase catalytic subunit gamma): biochemical pActivity 7.15
- HDAC6 (histone deacetylase 6): biochemical pActivity 5.83
- PIK3CB (phosphatidylinositol-4,5-bisphosphate 3-kinase catalytic subunit beta): biochemical pActivity 6.67
